Organism: Homo sapiens
Source: TransmiR v3, ChIP-seq

Level 1: binding at a predicted promoter (9):
- hsa-mir-10396a
- hsa-mir-10396b
- hsa-mir-10401
- hsa-mir-3648-1
- hsa-mir-3648-2
- hsa-mir-4521
- hsa-mir-4638
- hsa-mir-663a
- hsa-mir-760

Level 2: binding at a promoter supported by high-throughput data (1):
hsa-mir-630

Transcription factor: RPA1 (replication protein A1)
